# Abnormal Immunoglobulin Level MP:0002490

Organism: Mus musculus
Source: Enrichr library MGI Mammalian Phenotype Level 4 2024
Set type: genes associated with a phenotype
Resource: http://www.informatics.jax.org/

Genes (52):
- Ptpn6 (protein tyrosine phosphatase, non-receptor type 6)
- Sh2d1a (SH2 domain containing 1A)
- Cd80 (CD80 antigen)
- Sema4d (sema domain, immunoglobulin domain (Ig), transmembrane domain (TM) and short cytoplasmic domain, (semaphorin) 4D)
- Il21r (interleukin 21 receptor)
- Lat (linker for activation of T cells)
- Icosl (icos ligand)
- Sppl2a (signal peptide peptidase like 2A)
- Fas (Fas cell surface death receptor)
- Pigr (polymeric immunoglobulin receptor)
- Prkcd (protein kinase C, delta)
- Cd40 (CD40 antigen)
- APOBEC3B
- Nfatc1 (nuclear factor of activated T cells, cytoplasmic, calcineurin dependent 1)
- Rag1 (recombination activating 1)
- Ifnar1 (interferon (alpha and beta) receptor 1)
- Il2rg (interleukin 2 receptor, gamma chain)
- Nfat5 (nuclear factor of activated T cells 5)
- Pdcd1 (programmed cell death 1)
- Fus (fused in sarcoma)
- Cd22 (CD22 antigen)
- Irf1 (interferon regulatory factor 1)
- Stat6 (signal transducer and activator of transcription 6)
- Igkc (immunoglobulin kappa constant)
- Ifngr1 (interferon gamma receptor 1)
- Esr1 (estrogen receptor 1 (alpha))
- Lck (lck proto-oncogene, Src family tyrosine kinase)
- Relb (Relb proto-oncogene, NFKB subunit)
- Ifng (interferon gamma)
- Tnfrsf9 (tumor necrosis factor receptor superfamily, member 9)
- Avpr1a (arginine vasopressin receptor 1A)
- Pitx3 (paired-like homeodomain transcription factor 3)
- Rasgrp1 (RAS guanyl releasing protein 1)
- Chrnb2 (cholinergic receptor nicotinic beta 2 subunit)
- Cd19 (CD19 antigen)
- Fcer1g (Fc receptor, IgE, high affinity I, gamma polypeptide)
- Riox2 (ribosomal oxygenase 2)
- HLA-DQB1
- Nfkb2 (nuclear factor of kappa light polypeptide gene enhancer in B cells 2, p49/p100)
- Il6st (interleukin 6 signal transducer)
- Tnfrsf13b (tumor necrosis factor receptor superfamily, member 13b)
- Ggta1 (glycoprotein galactosyltransferase alpha 1, 3)
- Tnfrsf11b (tumor necrosis factor receptor superfamily, member 11b (osteoprotegerin))
- Tslp (thymic stromal lymphopoietin)
- Hr (Hr, lysine demethylase and nuclear receptor corepressor)
- Tbx21 (T-box 21)
- Npy1r (neuropeptide Y receptor Y1)
- IGHA1
- MBL1P
- Pld4 (phospholipase D family member 4)
- Ciita (class II transactivator)
- Cd79a (CD79A antigen (immunoglobulin-associated alpha))
